Organism: Homo sapiens
Source: DoRothEA
Confidence scale: A (highest, curated) to E (lowest, predicted from motifs or co-expression)

Confidence C, positive mode of regulation (53):
APPL2, DAAM1, ZNF407, ANKRD17, SNX29, ADAMTS2, SYNE1, APBB2, TACC2, DST, AKAP13, NBAS, TRIO, SLC39A11, SOX9, ARHGAP24, PCSK2, CACNA2D3, DOCK4, ZBTB20, DIP2C, TENM2, HDAC4, WDFY3, NAV2,
PHLDB2, KLF9, FLNB, FMN1, PRDM1, TJP2, JMJD1C, ELMO1, SPAG9, PREX1, SRPK2, TENT5B, TBXAS1, ST18, CLIP4, KCNMB2, SMYD3, CACNA1D, TNS3, CPEB4, MTSS1, ZMIZ1, DTNA, MMP9, RTN1,
DSE, SEC14L1, TBC1D14

Transcription factor: MAFB (MAF bZIP transcription factor B)
